Organism: Homo sapiens
Source: Enrichr library Rummagene signatures
Set type: gene sets mined from supplementary tables of open-access papers
Resource: https://rummagene.com/

Labelled up (47):
- COL5A1 (collagen type V alpha 1 chain)
- CCL2 (C-C motif chemokine ligand 2)
- PLXNC1 (plexin C1)
- FBN1 (fibrillin 1)
- PLAU (plasminogen activator, urokinase)
- LIF (LIF interleukin 6 family cytokine)
- CXCL3 (C-X-C motif chemokine ligand 3)
- MMP10 (matrix metallopeptidase 10)
- LOX (lysyl oxidase)
- CCL5 (C-C motif chemokine ligand 5)
- COL4A1 (collagen type IV alpha 1 chain)
- MMP9 (matrix metallopeptidase 9)
- LTBP2 (latent transforming growth factor beta binding protein 2)
- LAMB3 (laminin subunit beta 3)
- LAMC1 (laminin subunit gamma 1)
- ECM1 (extracellular matrix protein 1)
- FN1 (fibronectin 1)
- TNFSF4 (TNF superfamily member 4)
- WNT5A (Wnt family member 5A)
- TNFSF10 (TNF superfamily member 10)
- IL6 (interleukin 6)
- MUC15 (mucin 15, cell surface associated)
- INHBA (inhibin subunit beta A)
- IGFBP7 (insulin like growth factor binding protein 7)
- CXCL11 (C-X-C motif chemokine ligand 11)
- MMP7 (matrix metallopeptidase 7)
- S100A3 (S100 calcium binding protein A3)
- HMCN1 (hemicentin 1)
- CXCL1 (C-X-C motif chemokine ligand 1)
- CTSB (cathepsin B)
- NTN4 (netrin 4)
- COL5A3 (collagen type V alpha 3 chain)
- SERPINE1 (serpin family E member 1)
- COL1A1 (collagen type I alpha 1 chain)
- CXCL2 (C-X-C motif chemokine ligand 2)
- CXCL10 (C-X-C motif chemokine ligand 10)
- IGFBP3 (insulin like growth factor binding protein 3)
- CTHRC1 (collagen triple helix repeat containing 1)
- CCN2 (cellular communication network factor 2)
- MATN2 (matrilin 2)
- EFEMP2 (EGF-like fibulin extracellular matrix protein 2)
- ITIH5 (inter-alpha-trypsin inhibitor heavy chain 5)
- COL6A2 (collagen type VI alpha 2 chain)
- HYAL4 (hyaluronidase 4)
- FREM2 (FRAS1 related extracellular matrix 2)
- COL15A1 (collagen type XV alpha 1 chain)
- CSPG4 (chondroitin sulfate proteoglycan 4)

Set: PMC9301135-DataSheet1.xlsx-up Matrisome Genes TF pert-Unnamed 11
Study: PMC9301135
